# positive regulation of mitotic centrosome separation (GO:0046604)

Organism: Mus musculus
Source: miEAA, GO Annotations indirect mature

microRNAs (10):
- mmu-miR-686
- mmu-miR-466q
- mmu-miR-450b-5p
- mmu-miR-297c-5p
- mmu-miR-5123
- mmu-miR-1199-5p
- mmu-miR-297b-5p
- mmu-miR-297a-5p
- mmu-miR-129-5p
- mmu-miR-1900
